monoatomic ion transmembrane transporter activity (GO:0015075)
Rattus norvegicus, miEAA, GO Annotations indirect mature

microRNAs (1):
- rno-miR-1-3p
